Organism: Homo sapiens
Source: TFLink, small- and large-scale evidence (part 1 of 5)

Targets (17687):
A1BG, A1CF, A2M, A2ML1, A3GALT2, A4GALT, AAAS, AACS, AADAC, AADACL2, AADACL3, AADACL4, AADAT, AAGAB, AAK1, AAMDC, AAMP, AANAT, AAR2, AARD, AARS1, AARS2, AARSD1, AASDH, AASDHPPT,
AASS, AATF, ABAT, ABCA1, ABCA10, ABCA12, ABCA13, ABCA2, ABCA3, ABCA4, ABCA5, ABCA6, ABCA7, ABCA8, ABCA9, ABCB1, ABCB10, ABCB11, ABCB4, ABCB5, ABCB6, ABCB7, ABCB8, ABCB9, ABCC1,
ABCC10, ABCC11, ABCC12, ABCC2, ABCC3, ABCC4, ABCC5, ABCC6, ABCC8, ABCC9, ABCD1, ABCD2, ABCD3, ABCD4, ABCE1, ABCF1, ABCF2, ABCF3, ABCG1, ABCG2, ABCG4, ABCG5, ABCG8, ABHD1, ABHD10,
ABHD11, ABHD12, ABHD12B, ABHD13, ABHD14A, ABHD14A-ACY1, ABHD14B, ABHD15, ABHD16A, ABHD17A, ABHD17B, ABHD17C, ABHD18, ABHD2, ABHD3, ABHD4, ABHD5, ABHD6, ABHD8, ABI1, ABI2, ABI3BP, ABITRAM, ABL1, ABL2,
ABLIM1, ABLIM2, ABLIM3, ABR, ABRA, ABRACL, ABRAXAS1, ABRAXAS2, ABT1, ABTB1, ABTB2, ABTB3, ACAA1, ACAA2, ACACA, ACACB, ACAD10, ACAD11, ACAD8, ACAD9, ACADL, ACADM, ACADS, ACADSB, ACADVL,
ACAN, ACAP1, ACAP2, ACAP3, ACAT1, ACAT2, ACBD3, ACBD4, ACBD5, ACBD6, ACBD7, ACCS, ACD, ACE, ACE2, ACER1, ACER2, ACER3, ACHE, ACIN1, ACKR2, ACKR3, ACKR5, ACLY, ACMSD,
ACO1, ACO2, ACOT1, ACOT11, ACOT12, ACOT13, ACOT2, ACOT4, ACOT6, ACOT7, ACOT8, ACOT9, ACOX1, ACOX2, ACOX3, ACOXL, ACP1, ACP2, ACP3, ACP5, ACP6, ACP7, ACRBP, ACRV1, ACSBG1,
ACSBG2, ACSF2, ACSF3, ACSL1, ACSL3, ACSL4, ACSL5, ACSL6, ACSM1, ACSM2A, ACSM2B, ACSM3, ACSM5, ACSM6, ACSS1, ACSS2, ACSS3, ACTA2, ACTB, ACTBL2, ACTG1, ACTG2, ACTL10, ACTL6A, ACTL6B,
ACTL7A, ACTL7B, ACTL8, ACTL9, ACTMAP, ACTN1, ACTN2, ACTN3, ACTN4, ACTR10, ACTR1A, ACTR1B, ACTR2, ACTR3, ACTR3B, ACTR3C, ACTR5, ACTR6, ACTR8, ACTRT1, ACTRT2, ACTRT3, ACVR1, ACVR1B, ACVR1C,
ACVR2A, ACVR2B, ACVRL1, ACY1, ACY3, ACYP1, ACYP2, ADA, ADA2, ADAD1, ADAD2, ADAM10, ADAM11, ADAM12, ADAM15, ADAM17, ADAM18, ADAM19, ADAM2, ADAM20, ADAM21, ADAM22, ADAM23, ADAM28, ADAM29,
ADAM30, ADAM32, ADAM7, ADAM8, ADAM9, ADAMDEC1, ADAMTS1, ADAMTS10, ADAMTS12, ADAMTS13, ADAMTS14, ADAMTS15, ADAMTS16, ADAMTS17, ADAMTS18, ADAMTS19, ADAMTS20, ADAMTS3, ADAMTS4, ADAMTS5, ADAMTS6, ADAMTS7, ADAMTS8, ADAMTS9, ADAMTSL1,
ADAMTSL3, ADAMTSL4, ADAMTSL5, ADAP1, ADAP2, ADAR, ADARB1, ADARB2, ADAT1, ADAT2, ADAT3, ADCK1, ADCK2, ADCK5, ADCY1, ADCY10, ADCY2, ADCY3, ADCY4, ADCY5, ADCY6, ADCY7, ADCY8, ADCY9, ADCYAP1,
ADD1, ADD2, ADD3, ADGB, ADGRA1, ADGRA2, ADGRA3, ADGRB1, ADGRB2, ADGRB3, ADGRD1, ADGRD2, ADGRE2, ADGRE3, ADGRE5, ADGRF1, ADGRF2P, ADGRF3, ADGRF4, ADGRF5, ADGRG1, ADGRG2, ADGRG3, ADGRG4, ADGRG5,
ADGRG6, ADGRG7, ADGRL1, ADGRL2, ADGRL3, ADGRL4, ADGRV1, ADH1A, ADH1B, ADH1C, ADH4, ADH5, ADH6, ADH7, ADHFE1, ADI1, ADIPOQ, ADIPOR1, ADIPOR2, ADIRF, ADISSP, ADK, ADM, ADM2, ADNP,
ADNP2, ADO, ADORA1, ADORA2A, ADORA2B, ADORA3, ADPGK, ADPRH, ADPRHL1, ADPRM, ADPRS, ADRA1A, ADRA1B, ADRA1D, ADRA2A, ADRA2B, ADRA2C, ADRB1, ADRB2, ADRM1, ADSL, ADSS1, ADSS2, ADTRP, AEBP2,
AEN, AFAP1, AFAP1L1, AFAP1L2, AFDN, AFF1, AFF2, AFF3, AFF4, AFG1L, AFG2A, AFG2B, AFG3L2, AFM, AFMID, AFP, AFTPH, AGA, AGAP1, AGAP2, AGAP3, AGAP4, AGAP6, AGBL1, AGBL2,
AGBL3, AGBL4, AGBL5, AGFG1, AGFG2, AGGF1, AGK, AGL, AGMAT, AGMO, AGO1, AGO2, AGO3, AGO4, AGPAT1, AGPAT2, AGPAT3, AGPAT4, AGPAT5, AGPS, AGR2, AGR3, AGRN, AGRP, AGT,
AGTPBP1, AGTR1, AGTR2, AGTRAP, AGXT, AGXT2, AHCTF1, AHCY, AHCYL1, AHCYL2, AHDC1, AHI1, AHNAK, AHNAK2, AHR, AHRR, AHSA1, AHSA2P, AHSG, AHSP, AIDA, AIF1, AIF1L, AIFM1, AIFM2,
AIFM3, AIG1, AIM2, AIMP1, AIMP2, AIP, AIPL1, AIRE, AIRIM, AJAP1, AJM1, AJUBA, AK1, AK2, AK3, AK4, AK5, AK6, AK7, AK8, AK9, AKAIN1, AKAP1, AKAP10, AKAP11,
AKAP12, AKAP13, AKAP14, AKAP17A, AKAP19, AKAP3, AKAP4, AKAP5, AKAP6, AKAP7, AKAP8, AKAP8L, AKAP9, AKIP1, AKIRIN1, AKIRIN2, AKNA, AKNAD1, AKR1A1, AKR1B1, AKR1B10, AKR1B15, AKR1C1, AKR1C2, AKR1C3,
AKR1C4, AKR1D1, AKR1E2, AKR7A2, AKR7A3, AKT1, AKT1S1, AKT2, AKT3, AKTIP, ALAD, ALAS1, ALAS2, ALB, ALCAM, ALDH16A1, ALDH18A1, ALDH1A1, ALDH1A2, ALDH1A3, ALDH1B1, ALDH1L1, ALDH1L2, ALDH2, ALDH3A1,
ALDH3A2, ALDH3B1, ALDH3B2, ALDH4A1, ALDH5A1, ALDH6A1, ALDH7A1, ALDH8A1, ALDH9A1, ALDOA, ALDOB, ALDOC, ALG1, ALG10, ALG10B, ALG11, ALG12, ALG13, ALG14, ALG1L1P, ALG1L2, ALG2, ALG3, ALG5, ALG6,
ALG8, ALG9, ALK, ALKAL1, ALKAL2, ALKBH1, ALKBH2, ALKBH3, ALKBH4, ALKBH5, ALKBH6, ALKBH7, ALKBH8, ALLC, ALMS1, ALOX12, ALOX12B, ALOX15, ALOX15B, ALOX5, ALOX5AP, ALOXE3, ALPK1, ALPK2, ALPK3,
ALPL, ALPP, ALS2, ALS2CL, ALX1, ALX4, ALYREF, AMACR, AMBN, AMBP, AMBRA1, AMD1, AMDHD1, AMDHD2, AMER1, AMER2, AMER3, AMFR, AMH, AMHR2, AMIGO1, AMIGO2, AMIGO3, AMMECR1, AMMECR1L,
AMN, AMN1, AMOT, AMOTL1, AMOTL2, AMPD1, AMPD2, AMPD3, AMPH, AMT, AMTN, AMY2A, AMY2B, AMZ1, AMZ2, ANAPC1, ANAPC10, ANAPC11, ANAPC13, ANAPC15, ANAPC16, ANAPC2, ANAPC4, ANAPC5, ANAPC7,
ANG, ANGEL1, ANGEL2, ANGPT1, ANGPT2, ANGPT4, ANGPTL1, ANGPTL2, ANGPTL3, ANGPTL4, ANGPTL5, ANGPTL6, ANGPTL8, ANK1, ANK2, ANK3, ANKAR, ANKDD1A, ANKDD1B, ANKEF1, ANKFN1, ANKFY1, ANKH, ANKHD1, ANKHD1-EIF4EBP3,
ANKIB1, ANKK1, ANKLE2, ANKMY1, ANKMY2, ANKRA2, ANKRD1, ANKRD10, ANKRD11, ANKRD12, ANKRD13A, ANKRD13B, ANKRD13C, ANKRD13C-DT, ANKRD13D, ANKRD16, ANKRD17, ANKRD18A, ANKRD18B, ANKRD2, ANKRD20A3P, ANKRD20A8P, ANKRD22, ANKRD23, ANKRD24,
ANKRD26, ANKRD27, ANKRD28, ANKRD29, ANKRD30A, ANKRD30B, ANKRD30BL, ANKRD31, ANKRD33, ANKRD33B, ANKRD34A, ANKRD34B, ANKRD34C, ANKRD35, ANKRD36, ANKRD36B, ANKRD36C, ANKRD37, ANKRD39, ANKRD40, ANKRD40CL, ANKRD42, ANKRD44, ANKRD45, ANKRD46,
ANKRD49, ANKRD50, ANKRD52, ANKRD53, ANKRD54, ANKRD55, ANKRD6, ANKRD60, ANKRD61, ANKRD62, ANKRD63, ANKRD65, ANKRD7, ANKRD9, ANKS1A, ANKS1B, ANKS3, ANKS4B, ANKS6, ANKUB1, ANKZF1, ANLN, ANO1, ANO10, ANO2,
ANO3, ANO4, ANO5, ANO6, ANO7, ANO8, ANOS1, ANP32A, ANP32B, ANP32D, ANP32E, ANPEP, ANTKMT, ANTXR1, ANTXR2, ANTXRL, ANXA1, ANXA10, ANXA11, ANXA13, ANXA2, ANXA2R, ANXA3, ANXA4, ANXA5,
ANXA6, ANXA7, ANXA8L1, ANXA9, AOAH, AOC1, AOC2, AOC3, AOPEP, AOX1, AP1AR, AP1B1, AP1G1, AP1G2, AP1M1, AP1M2, AP1S1, AP1S2, AP1S3, AP2A1, AP2A2, AP2B1, AP2M1, AP2S1, AP3B1,
AP3B2, AP3D1, AP3M1, AP3M2, AP3S1, AP3S2, AP4B1, AP4E1, AP4M1, AP4S1, AP5B1, AP5M1, AP5S1, AP5Z1, APAF1, APBA1, APBA2, APBA3, APBB1, APBB1IP, APBB2, APBB3, APC, APC2, APCDD1,
APCDD1L, APCS, APEH, APELA, APEX1, APEX2, APH1A, APH1B, API5, APIP, APLF, APLN, APLNR, APLP1, APLP2, APMAP, APOA1, APOA2, APOA4, APOA5, APOB, APOBEC1, APOBEC2, APOBEC3A, APOBEC3B,
APOBEC3D, APOBEC3F, APOBEC3G, APOBEC3H, APOBEC4, APOC1, APOC2, APOC3, APOC4, APOD, APOE, APOF, APOH, APOL1, APOL2, APOL3, APOL4, APOL6, APOLD1, APOM, APOO, APOOL, APP, APPBP2, APPL1,
APPL2, APRT, APTX, AQP1, AQP10, AQP11, AQP12A, AQP3, AQP4, AQP5, AQP6, AQP7, AQP8, AQP9, AQR, AR, ARAF, ARAP1, ARAP2, ARAP3, ARB2A, ARC, ARCN1, AREG, AREL1,
ARF1, ARF3, ARF4, ARF5, ARF6, ARFGAP1, ARFGAP2, ARFGAP3, ARFGEF1, ARFGEF2, ARFGEF3, ARFIP1, ARFIP2, ARFRP1, ARG1, ARG2, ARGFX, ARGLU1, ARHGAP1, ARHGAP10, ARHGAP11A, ARHGAP11B, ARHGAP12, ARHGAP15, ARHGAP17,
ARHGAP18, ARHGAP19, ARHGAP20, ARHGAP21, ARHGAP22, ARHGAP23, ARHGAP24, ARHGAP25, ARHGAP26, ARHGAP27, ARHGAP28, ARHGAP29, ARHGAP30, ARHGAP31, ARHGAP32, ARHGAP33, ARHGAP35, ARHGAP39, ARHGAP4, ARHGAP40, ARHGAP42, ARHGAP44, ARHGAP45, ARHGAP5, ARHGAP6,
ARHGAP8, ARHGAP9, ARHGDIA, ARHGDIB, ARHGDIG, ARHGEF1, ARHGEF10, ARHGEF10L, ARHGEF11, ARHGEF12, ARHGEF16, ARHGEF17, ARHGEF18, ARHGEF19, ARHGEF2, ARHGEF26, ARHGEF28, ARHGEF3, ARHGEF33, ARHGEF37, ARHGEF38, ARHGEF39, ARHGEF4, ARHGEF40, ARHGEF5,
ARHGEF6, ARHGEF7, ARHGEF9, ARID1A, ARID1B, ARID2, ARID3A, ARID3B, ARID3C, ARID4A, ARID4B, ARID5A, ARID5B, ARIH1, ARIH2, ARIH2OS, ARK2C, ARK2N, ARL1, ARL10, ARL13B, ARL14, ARL14EP, ARL14EPL, ARL15,
ARL16, ARL17A, ARL2, ARL2-SNX15, ARL2BP, ARL3, ARL4A, ARL4C, ARL4D, ARL5A, ARL5B, ARL5C, ARL6, ARL6IP1, ARL6IP4, ARL6IP5, ARL6IP6, ARL8A, ARL8B, ARL9, ARLN, ARMC1, ARMC10, ARMC12, ARMC2,
ARMC3, ARMC5, ARMC6, ARMC7, ARMC8, ARMC9, ARMCX1, ARMCX2, ARMCX3, ARMCX4, ARMCX5, ARMCX6, ARMH1, ARMH3, ARMH4, ARNT, ARNT2, ARPC1A, ARPC1B, ARPC2, ARPC3, ARPC4, ARPC4-TTLL3, ARPC5, ARPC5L,
ARPIN, ARPIN-AP3S2, ARPP19, ARPP21, ARRB1, ARRB2, ARRDC1, ARRDC2, ARRDC3, ARRDC4, ARSA, ARSB, ARSD, ARSF, ARSG, ARSH, ARSI, ARSJ, ARSK, ARSL, ART1, ART3, ART4, ART5, ARTN,
ARV1, ARVCF, ASAH1, ASAH2, ASAH2B, ASAP1, ASAP2, ASAP3, ASB1, ASB11, ASB13, ASB14, ASB15, ASB16, ASB18, ASB2, ASB3, ASB4, ASB5, ASB6, ASB7, ASB8, ASB9, ASCC1, ASCC2,
ASCC3, ASCL1, ASCL2, ASCL4, ASCL5, ASDURF, ASF1A, ASF1B, ASGR1, ASGR2, ASH1L, ASH2L, ASIC1, ASIC2, ASIC3, ASIC4, ASIC5, ASIP, ASL, ASMT, ASMTL, ASNS, ASNSD1, ASPA, ASPG,
ASPH, ASPHD1, ASPHD2, ASPM, ASPN, ASPNAT, ASPRV1, ASPSCR1, ASRGL1, ASS1, ASTE1, ASTL, ASTN1, ASTN2, ASXL1, ASXL2, ASXL3, ASZ1, ATAD1, ATAD2, ATAD2B, ATAD3A, ATAD3B, ATAD5, ATAT1,
ATE1, ATF1, ATF2, ATF3, ATF4, ATF5, ATF6, ATF6B, ATF7, ATF7-NPFF, ATF7IP, ATF7IP2, ATG10, ATG101, ATG12, ATG13, ATG14, ATG16L1, ATG16L2, ATG2A, ATG2B, ATG3, ATG4A, ATG4B, ATG4C,
ATG4D, ATG5, ATG7, ATG9A, ATG9B, ATIC, ATL1, ATL2, ATL3, ATM, ATMIN, ATN1, ATOH1, ATOH7, ATOH8, ATOSA, ATOSB, ATOX1, ATP10A, ATP10B, ATP10D, ATP11A, ATP11B, ATP11C, ATP12A,
ATP13A1, ATP13A2, ATP13A3, ATP13A4, ATP13A5, ATP1A1, ATP1A2, ATP1A3, ATP1A4, ATP1B1, ATP1B2, ATP1B3, ATP23, ATP2A1, ATP2A2, ATP2A3, ATP2B1, ATP2B2, ATP2B4, ATP2C1, ATP2C2, ATP4A, ATP5F1A, ATP5F1B, ATP5F1C,
ATP5F1D, ATP5F1E, ATP5F1EP2, ATP5IF1, ATP5MC1, ATP5MC2, ATP5MC3, ATP5ME, ATP5MF, ATP5MF-PTCD1, ATP5MG, ATP5MGL, ATP5MJ, ATP5MK, ATP5PB, ATP5PD, ATP5PF, ATP5PO, ATP6AP1, ATP6AP1L, ATP6AP2, ATP6V0A1, ATP6V0A2, ATP6V0A4, ATP6V0B,
ATP6V0C, ATP6V0D1, ATP6V0D2, ATP6V0E1, ATP6V0E2, ATP6V1A, ATP6V1B1, ATP6V1B2, ATP6V1C1, ATP6V1C2, ATP6V1D, ATP6V1E1, ATP6V1E2, ATP6V1F, ATP6V1G1, ATP6V1G2, ATP6V1G2-DDX39B, ATP6V1G3, ATP6V1H, ATP7A, ATP7B, ATP8A1, ATP8A2, ATP8B1, ATP8B2,
ATP8B3, ATP8B4, ATP9A, ATP9B, ATPAF1, ATPAF2, ATPSCKMT, ATR, ATRAID, ATRIP, ATRN, ATRNL1, ATRX, ATXN1, ATXN10, ATXN1L, ATXN2, ATXN2L, ATXN3, ATXN3L, ATXN7, ATXN7L1, ATXN7L2, ATXN7L3, ATXN7L3B,
AUH, AUNIP, AUP1, AURKA, AURKAIP1, AURKB, AURKC, AUTS2, AVEN, AVIL, AVL9, AVPI1, AVPR1A, AVPR1B, AWAT1, AXDND1, AXIN1, AXIN2, AXL, AZGP1, AZI2, AZIN1, AZIN2, B2M, B3GALNT1,
B3GALNT2, B3GALT1, B3GALT2, B3GALT4, B3GALT5, B3GALT6, B3GAT1, B3GAT2, B3GAT3, B3GLCT, B3GNT2, B3GNT3, B3GNT4, B3GNT5, B3GNT6, B3GNT7, B3GNT8, B3GNT9, B4GALNT1, B4GALNT2, B4GALNT3, B4GALNT4, B4GALT1, B4GALT2, B4GALT3,
B4GALT4, B4GALT5, B4GALT6, B4GALT7, B4GAT1, B9D1, B9D2, BAALC, BABAM1, BABAM2, BACE1, BACE2, BACH1, BACH2, BAD, BAG1, BAG2, BAG3, BAG4, BAG5, BAG6, BAHCC1, BAHD1, BAIAP2, BAIAP2L1,
BAIAP2L2, BAIAP3, BAK1, BAMBI, BANF1, BANF2, BANK1, BANP, BAP1, BAP18, BARD1, BARHL1, BARX1, BARX2, BASP1, BATF, BATF2, BATF3, BAX, BAZ1A, BAZ1B, BAZ2A, BAZ2B, BBC3, BBIP1,
BBLN, BBOF1, BBOX1, BBS1, BBS10, BBS12, BBS2, BBS4, BBS5, BBS7, BBS9, BBX, BCAM, BCAN, BCAP29, BCAP31, BCAR1, BCAR3, BCAS1, BCAS2, BCAS3, BCAS4, BCAT1, BCAT2, BCCIP,
BCDIN3D, BCHE, BCKDHA, BCKDHB, BCKDK, BCL10, BCL11A, BCL11B, BCL2, BCL2A1, BCL2L1, BCL2L11, BCL2L12, BCL2L13, BCL2L14, BCL2L15, BCL2L2, BCL3, BCL6, BCL6B, BCL7A, BCL7B, BCL7C, BCL9, BCL9L,
BCLAF1, BCLAF3, BCO1, BCO2, BCOR, BCORL1, BCR, BCS1L, BDH1, BDH2, BDKRB1, BDKRB2, BDNF, BDP1, BEAN1, BECN1, BEGAIN, BEND2, BEND3, BEND4, BEND5, BEND6, BEND7, BEST1, BEST2,
BEST3, BET1, BET1L, BEX2, BEX3, BEX4, BEX5, BFAR, BFSP1, BFSP2, BGLAP, BHLHA15, BHLHA9, BHLHE22, BHLHE40, BHLHE41, BHMT, BHMT2, BICC1, BICD1, BICD2, BICDL1, BICDL2, BICRA, BICRAL,
BID, BIK, BIN1, BIN2, BIN3, BIRC2, BIRC3, BIRC5, BIRC6, BIRC7, BIVM, BIVM-ERCC5, BKGD, BLACE, BLCAP, BLK, BLM, BLMH, BLNK, BLOC1S1, BLOC1S2, BLOC1S3, BLOC1S4, BLOC1S5, BLOC1S5-TXNDC5,
BLOC1S6, BLTP1, BLTP2, BLTP3A, BLTP3B, BLVRA, BLVRB, BLZF1, BMAL1, BMAL2, BMERB1, BMF, BMI1, BMP1, BMP10, BMP2, BMP2K, BMP3, BMP4, BMP5, BMP6, BMP7, BMP8A, BMP8B, BMPER,
BMPR1A, BMPR1B, BMPR2, BMS1, BMX, BNC1, BNC2, BNIP1, BNIP2, BNIP3, BNIP3L, BNIP5, BNIPL, BOC, BOD1, BOD1L1, BOD1L2, BOK, BOLA1, BOLA3, BOLL, BOP1, BORA, BORCS5, BORCS6,
BORCS7, BORCS7-ASMT, BORCS8, BPGM, BPHL, BPI, BPIFA1, BPIFA2, BPIFB1, BPIFB2, BPIFB4, BPIFC, BPNT1, BPNT2, BPTF, BRAF, BRAP, BRAT1, BRCA1, BRCA2, BRCC3, BRD1, BRD10, BRD2, BRD3,
BRD3OS, BRD4, BRD7, BRD8, BRD9, BRDT, BRF1, BRF2, BRI3, BRI3BP, BRICD5, BRINP1, BRINP2, BRINP3, BRIP1, BRIX1, BRK1, BRME1, BRMS1, BRMS1L, BROX, BRPF1, BRPF3, BRS3, BRSK1,
BRSK2, BRWD1, BRWD3, BSCL2, BSDC1, BSG, BSN, BSND, BSPRY, BST1, BST2, BSX, BTAF1, BTBD1, BTBD10, BTBD16, BTBD17, BTBD18, BTBD19, BTBD2, BTBD3, BTBD6, BTBD7, BTBD8, BTBD9,
BTC, BTD, BTF3, BTF3L4, BTG1, BTG2, BTG3, BTG4, BTK, BTLA, BTN1A1, BTN2A1, BTN2A2, BTN3A1, BTN3A2, BTN3A3, BTNL8, BTNL9, BTRC, BUB1, BUB1B, BUB3, BUD13, BUD23, BUD31,
BYSL, BZW1, BZW2, C10orf120, C10orf143, C10orf53, C10orf55, C10orf62, C10orf67, C10orf71, C10orf90, C11orf21, C11orf24, C11orf40, C11orf52, C11orf65, C11orf68, C11orf71, C11orf91, C11orf96, C11orf97, C11orf98, C12orf42, C12orf43, C12orf56,
C12orf57, C12orf60, C12orf71, C12orf76, C13orf46, C14orf119, C14orf132, C14orf180, C14orf39, C14orf93, C15orf40, C15orf61, C15orf62, C16orf46, C16orf54, C16orf86, C16orf89, C16orf95, C17orf100, C17orf107, C17orf113, C17orf58, C17orf67, C17orf75, C18orf21,
C18orf32, C18orf54, C18orf63, C19orf12, C19orf25, C19orf33, C19orf38, C19orf44, C19orf47, C19orf48P, C19orf53, C19orf67, C19orf73, C19orf81, C1D, C1GALT1, C1GALT1C1, C1GALT1C1L, C1orf105, C1orf115, C1orf116, C1orf122, C1orf141, C1orf146, C1orf159,
C1orf162, C1orf167, C1orf174, C1orf185, C1orf198, C1orf21, C1orf210, C1orf216, C1orf226, C1orf232, C1orf35, C1orf50, C1orf52, C1orf53, C1orf56, C1orf74, C1orf87, C1orf94, C1QA, C1QBP, C1QC, C1QL1, C1QL2, C1QL3, C1QL4,
C1QTNF1, C1QTNF12, C1QTNF2, C1QTNF3, C1QTNF3-AMACR, C1QTNF6, C1QTNF7, C1QTNF8, C1QTNF9, C1QTNF9B, C1R, C1RL, C1S, C2, C20orf141, C20orf144, C20orf173, C20orf203, C20orf204, C20orf96, C21orf58, C21orf91, C22orf23, C22orf39, C22orf42,
C22orf46P, C2CD2, C2CD2L, C2CD3, C2CD4A, C2CD4B, C2CD4C, C2CD4D, C2CD5, C2orf15, C2orf42, C2orf68, C2orf69, C2orf72, C2orf76, C2orf78, C2orf80, C2orf81, C2orf92, C3, C3orf18, C3orf36, C3orf38, C3orf49, C3orf52,
C3orf62, C3orf70, C3orf80, C3orf85, C3orf86P, C4BPA, C4BPB, C4orf33, C4orf36, C4orf46, C4orf50, C4orf51, C4orf54, C5, C5AR1, C5AR2, C5orf15, C5orf22, C5orf24, C5orf34, C5orf46, C5orf47, C5orf52, C5orf58, C5orf63,
C6, C6orf118, C6orf120, C6orf132, C6orf136, C6orf141, C6orf15, C6orf163, C6orf47, C6orf52, C6orf58, C6orf62, C6orf89, C7, C7orf25, C7orf33, C7orf57, C8A, C8B, C8G, C8orf33, C8orf34, C8orf44, C8orf48, C8orf58,
C8orf74, C8orf76, C8orf82, C8orf88, C9, C9orf152, C9orf153, C9orf40, C9orf43, C9orf57, C9orf72, C9orf78, C9orf85, CA1, CA10, CA11, CA12, CA13, CA14, CA2, CA3, CA4, CA5A, CA5B, CA6,
CA8, CA9, CAAP1, CAB39, CAB39L, CABCOCO1, CABIN1, CABLES1, CABLES2, CABP1, CABP2, CABP4, CABP5, CABS1, CABYR, CACFD1, CACHD1, CACNA1A, CACNA1B, CACNA1C, CACNA1D, CACNA1E, CACNA1G, CACNA1H, CACNA1I,
CACNA1S, CACNA2D1, CACNA2D2, CACNA2D3, CACNA2D4, CACNB1, CACNB2, CACNB3, CACNB4, CACNG1, CACNG2, CACNG3, CACNG4, CACNG6, CACNG7, CACNG8, CACTIN, CACUL1, CACYBP, CAD, CADM1, CADM2, CADM4, CADPS, CADPS2,
CAGE1, CALB1, CALB2, CALCA, CALCB, CALCOCO1, CALCOCO2, CALCR, CALCRL, CALD1, CALHM2, CALHM3, CALHM4, CALHM5, CALM1, CALM2, CALM3, CALML3, CALML4, CALML5, CALN1, CALR, CALR3, CALU, CALY,
CAMK1, CAMK1D, CAMK1G, CAMK2A, CAMK2B, CAMK2D, CAMK2G, CAMK2N1, CAMK2N2, CAMK4, CAMKK1, CAMKK2, CAMKMT, CAMKV, CAMLG, CAMP, CAMSAP1, CAMSAP2, CAMSAP3, CAMTA1, CAMTA2, CAND1, CAND2, CANT1, CANX,
CAP1, CAP2, CAPG, CAPN1, CAPN10, CAPN11, CAPN12, CAPN13, CAPN14, CAPN15, CAPN2, CAPN3, CAPN5, CAPN7, CAPN8, CAPN9, CAPNS1, CAPNS2, CAPRIN1, CAPRIN2, CAPS, CAPS2, CAPSL, CAPZA1, CAPZA2,
CAPZA3, CAPZB, CARD10, CARD11, CARD14, CARD16, CARD18, CARD19, CARD6, CARD8, CARD9, CARF, CARHSP1, CARINH, CARM1, CARMIL1, CARMIL2, CARMIL3, CARNMT1, CARNS1, CARS1, CARS2, CARTPT, CASC3, CASD1,
CASK, CASKIN1, CASKIN2, CASP1, CASP10, CASP12, CASP14, CASP2, CASP3, CASP4, CASP5, CASP6, CASP7, CASP8, CASP9, CASQ1, CASQ2, CASR, CASS4, CAST, CASTOR1, CASTOR2, CASTOR3P, CASZ1, CAT,
CATIP, CATSPER1, CATSPER3, CATSPER4, CATSPERB, CATSPERD, CATSPERE, CATSPERG, CATSPERQ, CATSPERT, CATSPERZ, CAV1, CAV2, CAVIN1, CAVIN2, CAVIN3, CAVIN4, CBARP, CBFA2T2, CBFA2T3, CBFB, CBL, CBLB, CBLC, CBLIF,
CBLL1, CBLN1, CBLN2, CBLN3, CBLN4, CBR1, CBR3, CBR4, CBX1, CBX2, CBX3, CBX4, CBX5, CBX6, CBX7, CBX8, CBY1, CBY2, CBY3, CC2D1A, CC2D1B, CC2D2A, CC2D2B, CCAR1, CCAR2,
CCBE1, CCDC102B, CCDC106, CCDC107, CCDC110, CCDC112, CCDC116, CCDC117, CCDC12, CCDC120, CCDC121, CCDC122, CCDC124, CCDC125, CCDC126, CCDC127, CCDC13, CCDC134, CCDC136, CCDC137, CCDC138, CCDC14, CCDC141, CCDC142, CCDC144NL,
CCDC146, CCDC148, CCDC149, CCDC15, CCDC150, CCDC152, CCDC154, CCDC157, CCDC158, CCDC159, CCDC160, CCDC163, CCDC166, CCDC167, CCDC169, CCDC17, CCDC170, CCDC171, CCDC174, CCDC175, CCDC177, CCDC178, CCDC18, CCDC180, CCDC181,
CCDC182, CCDC183, CCDC184, CCDC185, CCDC186, CCDC187, CCDC190, CCDC191, CCDC192, CCDC194, CCDC195, CCDC196, CCDC197, CCDC198, CCDC22, CCDC24, CCDC25, CCDC27, CCDC28A, CCDC28A-AS1, CCDC28B, CCDC3, CCDC30, CCDC32, CCDC33,
CCDC34, CCDC38, CCDC39, CCDC40, CCDC42, CCDC43, CCDC47, CCDC50, CCDC51, CCDC54, CCDC57, CCDC59, CCDC6, CCDC60, CCDC61, CCDC62, CCDC63, CCDC66, CCDC68, CCDC69, CCDC7, CCDC70, CCDC71, CCDC71L, CCDC74A,
CCDC74B, CCDC77, CCDC78, CCDC8, CCDC80, CCDC81, CCDC82, CCDC83, CCDC85A, CCDC85B, CCDC85C, CCDC86, CCDC87, CCDC88A, CCDC88B, CCDC88C, CCDC89, CCDC9, CCDC90B, CCDC91, CCDC92, CCDC93, CCDC97, CCDC9B, CCER1,
CCER2, CCHCR1, CCK, CCKAR, CCKBR, CCL11, CCL14, CCL15, CCL15-CCL14, CCL16, CCL19, CCL2, CCL20, CCL21, CCL23, CCL24, CCL26, CCL27, CCL28, CCL3, CCL4, CCL4L1, CCL5, CCM2, CCM2L,
CCN1, CCN2, CCN3, CCN4, CCN5, CCN6, CCNA1, CCNA2, CCNB1, CCNB1IP1, CCNB2, CCNB3, CCNC, CCND1, CCND2, CCND3, CCNDBP1, CCNE1, CCNE2, CCNF, CCNG1, CCNG2, CCNH, CCNI, CCNI2,
CCNJ, CCNJL, CCNK, CCNL1, CCNL2, CCNO, CCNP, CCNQ, CCNT1, CCNT2, CCNY, CCNYL1, CCP110, CCPG1, CCR1, CCR10, CCR2, CCR3, CCR4, CCR5, CCR6, CCR7, CCR8, CCRL2, CCS,
CCSAP, CCSER1, CCSER2, CCT2, CCT3, CCT4, CCT5, CCT6A, CCT6B, CCT7, CCT8, CCZ1, CCZ1B, CD101, CD109, CD14, CD151, CD160, CD163, CD163L1, CD164, CD177, CD180, CD19, CD1A,
CD1C, CD1D, CD2, CD200, CD200R1L, CD209, CD22, CD226, CD24, CD244, CD247, CD248, CD274, CD276, CD28, CD2AP, CD2BP2, CD300A, CD300H, CD300LF, CD300LG, CD302, CD320, CD33, CD34,
CD36, CD37, CD38, CD3D, CD3E, CD4, CD40, CD44, CD46, CD47, CD5, CD53, CD55, CD58, CD59, CD5L, CD6, CD63, CD68, CD69, CD7, CD70, CD72, CD74, CD79A,
CD79B, CD80, CD81, CD82, CD83, CD86, CD8A, CD9, CD93, CD96, CD99, CD99L2, CDA, CDADC1, CDAN1, CDC123, CDC14A, CDC14B, CDC16, CDC20, CDC20B, CDC23, CDC25A, CDC25B, CDC25C,
CDC26, CDC27, CDC34, CDC37, CDC37L1, CDC40, CDC42, CDC42BPA, CDC42BPB, CDC42BPG, CDC42EP1, CDC42EP2, CDC42EP3, CDC42EP4, CDC42SE1, CDC42SE2, CDC45, CDC50A, CDC50B, CDC5L, CDC6, CDC7, CDC73, CDCA2, CDCA3,
CDCA4, CDCA5, CDCA7, CDCA7L, CDCA8, CDCP1, CDCP2, CDH1, CDH10, CDH11, CDH12, CDH13, CDH15, CDH17, CDH18, CDH19, CDH2, CDH20, CDH22, CDH23, CDH24, CDH26, CDH3, CDH4, CDH5,
CDH6, CDH7, CDH8, CDH9, CDHR1, CDHR2, CDHR3, CDHR4, CDIN1, CDIP1, CDIPT, CDK1, CDK10, CDK11A, CDK11B, CDK12, CDK13, CDK14, CDK15, CDK16, CDK17, CDK18, CDK19, CDK2, CDK20,
CDK2AP1, CDK2AP2, CDK3, CDK4, CDK5, CDK5R1, CDK5R2, CDK5RAP1, CDK5RAP2, CDK5RAP3, CDK6, CDK7, CDK8, CDK9, CDKAL1, CDKL1, CDKL2, CDKL3, CDKL4, CDKL5, CDKN1A, CDKN1B, CDKN1C, CDKN2A, CDKN2AIP,
CDKN2B, CDKN2C, CDKN2D, CDKN3, CDNF, CDO1, CDON, CDPF1, CDR1, CDR2, CDR2L, CDRT4, CDS1, CDS2, CDT1, CDV3, CDX2, CDX4, CDYL, CDYL2, CEACAM1, CEACAM16, CEACAM19, CEACAM20, CEACAM21,
CEACAM3, CEACAM5, CEACAM6, CEACAM7, CEBPA, CEBPB, CEBPD, CEBPE, CEBPG, CEBPZ, CEBPZOS, CECR2, CEL, CELA1, CELA2A, CELA3A, CELF1, CELF2, CELF3, CELF4, CELF6, CELSR1, CELSR2, CELSR3, CEMIP,
CEMIP2, CEMP1, CENATAC, CEND1, CENPA, CENPB, CENPBD1P, CENPC, CENPE, CENPF, CENPH, CENPI, CENPK, CENPL, CENPM, CENPN, CENPO, CENPP, CENPQ, CENPS, CENPS-CORT, CENPT, CENPU, CENPV, CENPW,
CENPX, CEP104, CEP112, CEP120, CEP126, CEP128, CEP131, CEP135, CEP15, CEP152, CEP162, CEP164, CEP170, CEP170B, CEP19, CEP192, CEP20, CEP250, CEP290, CEP295, CEP295NL, CEP350, CEP41, CEP43, CEP44,
CEP55, CEP57, CEP57L1, CEP63, CEP68, CEP70, CEP72, CEP76, CEP78, CEP83, CEP85, CEP85L, CEP89, CEP95, CEP97, CEPT1, CER1, CERCAM, CERK, CERKL, CERS2, CERS3, CERS4, CERS5, CERS6,
CERT1, CES1, CES2, CES3, CES4A, CES5A, CETN1, CETN2, CETN3, CFAP100, CFAP107, CFAP119, CFAP126, CFAP141, CFAP144, CFAP157, CFAP161, CFAP184, CFAP20, CFAP206, CFAP20DC, CFAP210, CFAP221, CFAP251, CFAP263,
CFAP276, CFAP298, CFAP298-TCP10L, CFAP299, CFAP300, CFAP36, CFAP410, CFAP418, CFAP43, CFAP44, CFAP45, CFAP46, CFAP47, CFAP52, CFAP53, CFAP54, CFAP57, CFAP58, CFAP61, CFAP65, CFAP68, CFAP69, CFAP70, CFAP73, CFAP74,
CFAP77, CFAP90, CFAP91, CFAP92, CFAP95, CFAP96, CFAP97, CFAP97D1, CFAP97D2, CFAP99, CFB, CFD, CFDP1, CFH, CFHR3, CFHR4, CFHR5, CFI, CFL1, CFL2, CFLAR, CFP, CFTR, CGA, CGB1,
CGB2, CGB7, CGGBP1, CGN, CGNL1, CGREF1, CGRRF1, CH25H, CHAC1, CHAC2, CHAD, CHADL, CHAF1A, CHAF1B, CHAMP1, CHAT, CHCHD1, CHCHD10, CHCHD2, CHCHD3, CHCHD4, CHCHD5, CHCHD6, CHCHD7, CHCT1,
CHD1, CHD1L, CHD2, CHD3, CHD4, CHD5, CHD6, CHD7, CHD8, CHD9, CHDH, CHEK1, CHEK2, CHERP, CHFR, CHGA, CHGB, CHI3L1, CHI3L2, CHIA, CHIC1, CHIC2, CHID1, CHIT1, CHKA,
CHKB, CHKB-CPT1B, CHL1, CHLSN, CHM, CHML, CHMP1A, CHMP1B, CHMP2A, CHMP2B, CHMP3, CHMP4A, CHMP4B, CHMP4C, CHMP5, CHMP6, CHMP7, CHN1, CHN2, CHODL, CHORDC1, CHP1, CHP2, CHPF, CHPF2,
CHPT1, CHRAC1, CHRDL1, CHRDL2, CHRM1, CHRM2, CHRM3, CHRM5, CHRNA1, CHRNA10, CHRNA2, CHRNA3, CHRNA4, CHRNA5, CHRNA7, CHRNA9, CHRNB1, CHRNB2, CHRNB3, CHRNB4, CHRNE, CHST1, CHST10, CHST11, CHST12,
CHST13, CHST14, CHST15, CHST2, CHST3, CHST4, CHST7, CHST8, CHST9, CHSY1, CHSY3, CHTF18, CHTF8, CHTOP, CHUK, CHURC1, CHURC1-FNTB, CIAO1, CIAO2A, CIAO2B, CIAO3, CIAPIN1, CIART, CIB1, CIB2,
CIB3, CIB4, CIBAR1, CIBAR2, CIC, CIDEA, CIDEB, CIDEC, CIITA, CILK1, CILP, CILP2, CIMAP1B, CIMAP1C, CIMAP2, CIMAP3, CIMIP1, CIMIP2B, CIMIP2C, CIMIP5, CIMIP6, CIMIP7, CINP, CIP2A, CIPC,
CIRBP, CIROP, CIROZ, CIRSR, CISD1, CISD2, CISD3, CISH, CIT, CITED1, CITED2, CITED4, CIZ1, CKAP2, CKAP2L, CKAP4, CKAP5, CKB, CKLF, CKLF-CMTM1, CKMT2, CKS1B, CKS2, CLASP1, CLASP2,
CLASRP, CLBA1, CLC, CLCA1, CLCA2, CLCA4, CLCC1, CLCF1, CLCN1, CLCN2, CLCN3, CLCN4, CLCN5, CLCN6, CLCN7, CLCNKA, CLCNKB, CLDN1, CLDN10, CLDN11, CLDN12, CLDN14, CLDN15, CLDN16, CLDN17,
CLDN18, CLDN19, CLDN2, CLDN20, CLDN22, CLDN23, CLDN24, CLDN25, CLDN3, CLDN4, CLDN5, CLDN6, CLDN7, CLDN8, CLDN9, CLDND1, CLEC12A, CLEC12B, CLEC14A, CLEC16A, CLEC19A, CLEC1A, CLEC1B, CLEC2A, CLEC2B,
CLEC2D, CLEC3A, CLEC3B, CLEC4D, CLEC4E, CLEC4M, CLEC6A, CLEC7A, CLEC9A, CLECL1, CLGN, CLHC1, CLIC1, CLIC2, CLIC3, CLIC4, CLIC5, CLIC6, CLINT1, CLIP1, CLIP2, CLIP3, CLIP4, CLK1, CLK2,
CLK3, CLK4, CLLU1, CLLU1-AS1, CLMB, CLMN, CLMP, CLN3, CLN5, CLN6, CLN8, CLNK, CLNS1A, CLOCK, CLP1, CLPB, CLPP, CLPS, CLPSL2, CLPTM1, CLPTM1L, CLPX, CLRN2, CLRN3, CLSPN,
CLSTN1, CLSTN2, CLSTN3, CLTA, CLTB, CLTC, CLTCL1, CLTRN, CLU, CLUH, CLUL1, CLVS1, CLVS2, CLXN, CLYBL, CMA1, CMAS, CMBL, CMC1, CMC2, CMC4, CMIP, CMKLR2, CMPK1, CMPK2,
CMSS1, CMTM1, CMTM2, CMTM3, CMTM4, CMTM6, CMTM7, CMTM8, CMTR1, CMTR2, CMYA5, CNBD1, CNBD2, CNBP, CNDP1, CNDP2, CNEP1R1, CNFN, CNGA1, CNGA2, CNGA3, CNGA4, CNGB1, CNGB3, CNIH1,
CNIH2, CNIH3, CNIH4, CNKSR1, CNKSR2, CNKSR3, CNMD, CNN1, CNN2, CNN3, CNNM1, CNNM2, CNNM3, CNNM4, CNOT1, CNOT10, CNOT11, CNOT12, CNOT2, CNOT3, CNOT4, CNOT6, CNOT6L, CNOT7, CNOT8,
CNOT9, CNP, CNPPD1, CNPY1, CNPY2, CNPY3, CNPY4, CNR1, CNR2, CNRIP1, CNST, CNTD1, CNTF, CNTFR, CNTLN, CNTN1, CNTN2, CNTN3, CNTN4, CNTN5, CNTN6, CNTNAP2, CNTNAP3, CNTNAP3B, CNTNAP3C,
CNTNAP4, CNTNAP5, CNTRL, CNTROB, COA1, COA3, COA4, COA5, COA6, COA7, COA8, COASY, COBL, COBLL1, COCH, COG1, COG2, COG3, COG4, COG5, COG6, COG7, COG8, COIL, COL10A1,
COL11A1, COL12A1, COL13A1, COL14A1, COL15A1, COL16A1, COL17A1, COL18A1, COL19A1, COL1A1, COL1A2, COL20A1, COL21A1, COL22A1, COL23A1, COL24A1, COL25A1, COL26A1, COL27A1, COL28A1, COL2A1, COL3A1, COL4A1, COL4A2, COL4A3,
COL4A4, COL4A5, COL4A6, COL5A1, COL5A2, COL6A1, COL6A2, COL6A3, COL6A5, COL7A1, COL8A1, COL8A2, COL9A1, COL9A2, COL9A3, COLEC10, COLEC11, COLEC12, COLGALT1, COLGALT2, COLQ, COMMD1, COMMD10, COMMD2, COMMD3,
COMMD3-BMI1, COMMD4, COMMD5, COMMD6, COMMD7, COMMD8, COMMD9, COMP, COMT, COMTD1, COP1, COPA, COPB1, COPB2, COPE, COPG1, COPG2, COPRS, COPS2, COPS3, COPS4, COPS5, COPS6, COPS7A, COPS7B,
COPS8, COPS9, COPZ1, COPZ2, COQ10A, COQ10B, COQ2, COQ3, COQ4, COQ5, COQ6, COQ7, COQ8A, COQ8B, COQ9, CORIN, CORO1A, CORO1B, CORO1C, CORO2A, CORO2B, CORO6, CORO7, CORO7-PAM16, COTL1,
COX10, COX11, COX14, COX15, COX16, COX17, COX18, COX19, COX20, COX4I1, COX5A, COX5B, COX6A1, COX6B1, COX6B2, COX6C, COX7A2, COX7A2L, COX7B, COX7B2, COX7C, COX8A, COXFA4, COXFA4L2, COXFA4L3,
CP, CPA1, CPA2, CPA3, CPA4, CPA5, CPA6, CPAMD8, CPAP, CPB1, CPB2, CPD, CPE, CPEB1, CPEB2, CPEB3, CPEB4, CPED1, CPHXL, CPLANE1, CPLANE2, CPLX1, CPLX2, CPLX3, CPM,
CPN1, CPN2, CPNE1, CPNE2, CPNE3, CPNE4, CPNE5, CPNE7, CPNE8, CPNE9, CPOX, CPPED1, CPQ, CPS1, CPSF1, CPSF2, CPSF3, CPSF4, CPSF4L, CPSF6, CPSF7, CPT1A, CPT1B, CPT1C, CPT2,
CPVL, CPXCR1, CPXM1, CPXM2, CPZ, CR1, CR1L, CR2, CRABP1, CRABP2, CRACD, CRACDL, CRACR2A, CRACR2B, CRADD, CRAMP1, CRAT, CRB1, CRB2, CRB3, CRBN, CRCP, CRCT1, CREB1, CREB3,
CREB3L1, CREB3L2, CREB3L3, CREB3L4, CREB5, CREBBP, CREBL2, CREBRF, CREBZF, CREG1, CREG2, CRELD1, CRELD2, CREM, CRH, CRHBP, CRHR1, CRHR2, CRIM1, CRIP1, CRIP2, CRIP3, CRIPAK, CRIPT, CRIPTO,
CRISP1, CRISP2, CRISP3, CRISPLD1, CRISPLD2, CRK, CRKL, CRLF1, CRLF2, CRLF3, CRLS1, CRMP1, CRNKL1, CRNN, CROCC, CROT, CRP, CRPPA, CRTAC1, CRTAM, CRTAP, CRTC1, CRTC2, CRTC3, CRY1,
CRY2, CRYAB, CRYBA2, CRYBB2, CRYBB3, CRYBG1, CRYBG2, CRYBG3, CRYGA, CRYGC, CRYGD, CRYGN, CRYGS, CRYL1, CRYM, CRYZ, CRYZL1, CS, CSAD, CSAG1, CSDC2, CSDE1, CSE1L, CSF1, CSF2,
CSF2RA, CSF2RB, CSF3, CSF3R, CSGALNACT1, CSGALNACT2, CSHL1, CSK, CSKMT, CSMD1, CSMD2, CSMD3, CSN1S1, CSN2, CSNK1A1, CSNK1A1L, CSNK1D, CSNK1E, CSNK1G1, CSNK1G2, CSNK1G3, CSNK2A1, CSNK2A2, CSNK2A3, CSNK2B,
CSPG4, CSPG5, CSPP1, CSRNP1, CSRNP2, CSRNP3, CSRP1, CSRP2, CSRP3, CST11, CST2, CST3, CST4, CST5, CST6, CST7, CST8, CST9, CST9L, CSTA, CSTB, CSTF1, CSTF2, CSTF2T, CSTF3,
CSTPP1, CT45A1, CT45A10, CT55, CT62, CT83, CTAGE1, CTBP1, CTBP2, CTBS, CTC1, CTCF, CTCFL, CTDNEP1, CTDP1, CTDSP1, CTDSP2, CTDSPL, CTDSPL2, CTF1, CTH, CTHRC1, CTIF, CTNNA1, CTNNA2,
CTNNA3, CTNNAL1, CTNNB1, CTNNBIP1, CTNNBL1, CTNND1, CTNND2, CTNS, CTPS1, CTPS2, CTR9, CTRB2, CTRC, CTSA, CTSB, CTSC, CTSD, CTSE, CTSF, CTSH, CTSL, CTSO, CTSS, CTSV, CTTN,
CTTNBP2, CTTNBP2NL, CTU1, CTU2, CTXN2, CTXN3, CTXND1, CTXND2, CUBN, CUEDC1, CUEDC2, CUL1, CUL2, CUL3, CUL4A, CUL4B, CUL5, CUL7, CUL9, CUTA, CUTC, CUX1, CUX2, CUZD1, CWC15

Transcription factor: FOXA1 (forkhead box A1)
